Organism: Homo sapiens
Source: Harmonizome dataset HMDB Metabolites of Enzymes
Set type: metabolite
Association: protein-metabolite associations by manual literature curation
Measurement: association by literature curation

Genes (34):
APOA1 MGLL PNLIP PLB1 PNLIPRP2 PNLIPRP1 LIPF PNPLA4 LIPG LIPE APOA5 CD36 APOB CPT1B CPT1A DGAT2 LIPA MOGAT3 MOGAT1 CPT2 CEL CETP P4HB CES1 LIPC
MTTP APOE DGAT1 SLC27A1 LPL APOA4 MOGAT2 APOC3 PNPLA3

Set: TG(20:4(5Z,8Z,11Z,14Z)/20:3(5Z,8Z,11Z)/22:6(4Z,7Z,10Z,13Z,16Z,19Z))
Link: http://www.hmdb.ca/metabolites/HMDB54153
